# choline transport

Organism: Homo sapiens
Source: Gene Ontology annotations
Aspect: biological process
Evidence codes: IBA biological aspect of ancestor; IDA direct assay; IEA electronic annotation; IMP mutant phenotype; TAS traceable author statement

The directed movement of choline into, out of or within a cell, or between cells, by means of some agent such as a transporter or pore. Choline (2-hydroxyethyltrimethylammonium) is an amino alcohol that occurs widely in living organisms as a constituent of certain types of phospholipids and in the neurotransmitter acetylcholine.

Genes annotated directly (18):
- FLVCR1 (FLVCR choline and heme transporter 1): involved in, IDA PMID:38778100; IDA PMID:40972734
- FLVCR2 (FLVCR choline and putative heme transporter 2): involved in, IDA PMID:38302740; IDA PMID:38778100; IDA PMID:40972734; IEA
- SEC14L1 (SEC14 like lipid binding 1): involved in, IDA PMID:17092608
- SLC22A1 (solute carrier family 22 member 1): involved in, IDA PMID:40972734; IEA
- SLC22A2 (solute carrier family 22 member 2): involved in, IDA PMID:40972734; IDA (has start location cytoplasmic side of plasma membrane; has target end location external side of plasma membrane; has input N-methyl-4-phenylpyridinium) PMID:9687576
- SLC22A3 (solute carrier family 22 member 3): involved in, IDA PMID:40972734
- SLC25A48 (solute carrier family 25 member 48): involved in, IDA PMID:38977856; IDA PMID:39084256
- SLC35F2 (solute carrier family 35 member F2): involved in, IDA PMID:40972734
- SLC35F3 (solute carrier family 35 member F3): involved in, IDA PMID:40972734
- SLC35F4 (solute carrier family 35 member F4): involved in, IDA PMID:40972734
- SLC35F5 (solute carrier family 35 member F5): involved in, IDA PMID:40972734
- SLC35G4 (solute carrier family 35 member G4): involved in, IDA PMID:40972734
- SLC44A1 (solute carrier family 44 member 1): involved in, TAS PMID:10677542; IDA (occurs in monocyte) PMID:16319125; IDA PMID:19357133; IMP PMID:20410607; 3 more
- SLC44A2 (solute carrier family 44 member 2 (CTL2 blood group)): involved in, TAS PMID:10677542; IDA PMID:20410607; IDA PMID:23651124; IDA PMID:33789160
- SLC44A3 (solute carrier family 44 member 3): involved in, IEA
- SLC44A4 (solute carrier family 44 member 4): involved in, IDA PMID:23651124; IMP PMID:23651124; IMP PMID:28013291; IBA
- SLC44A5 (solute carrier family 44 member 5): involved in, IDA PMID:23651124
- SLC5A7 (solute carrier family 5 member 7): involved in, IDA PMID:11027560; IDA PMID:11068039; IMP PMID:12237312; IDA PMID:12969261; 6 more

Shown not to apply (1):
- SLC44A2 : involved in, IDA PMID:10677542; IDA PMID:20665236

Identifier: GO:0015871
Parent terms: is a nitrogen compound transport
